Compound: TAZAROTENE
Species: Homo sapiens
Database: Probes & Drugs

Targets (6):
- CYP3A4 (cytochrome P450 family 3 subfamily A member 4): biochemical pActivity 5.5
- KMT2A (lysine methyltransferase 2A): biochemical pActivity 4.45
- RARA (retinoic acid receptor alpha): agonist; biochemical pActivity 7.2; cellular pActivity 7.2
- RARB (retinoic acid receptor beta): agonist; drug target
- RARG (retinoic acid receptor gamma): agonist; biochemical pActivity 7.4; cellular pActivity 7.4
- RXRB (retinoid X receptor beta): agonist
